primary ovarian insufficiency 12
Homo sapiens, Alliance of Genome Resources disease annotations

A primary ovarian insufficiency that has material basis in homozygous mutation in the SYCE1 gene on chromosome 10q26.

Identifier: DOID:0080869
Synonyms: POF12; premature ovarian failure 12
Parent terms: is a autosomal recessive disease; is a primary ovarian insufficiency
Evidence codes: IAGP association of genotype and phenotype; IEA electronic annotation

Associated genes (1):
- SYCE1 (synaptonemal complex central element protein 1): implicated via orthology, IEA based on Syce1 (Mmu) | implicated, IAGP
